GO term: single-stranded DNA 5'-3' DNA exonuclease activity
Species: Bos taurus
Database: Gene Ontology annotations
Description: Catalysis of the sequential cleavage of nucleotides (such as mononucleotides or dinucleotides) from a free 5' terminus of a single-stranded DNA molecule.
Identifier: GO:0045145
Parent terms: is a single-stranded DNA exodeoxyribonuclease activity; is a 5'-3' DNA exonuclease activity
Aspect: molecular function
Evidence codes: IBA biological aspect of ancestor; IEA electronic annotation; ISS sequence or structural similarity

Genes annotated directly (2):
- EXO1 (exonuclease 1): enables, IEA
- EXO5 (exonuclease 5): enables, IEA; ISS; IBA
